Organism: Schizosaccharomyces pombe
Source: PomBase single-locus phenotype annotations

Genes whose perturbation gives this phenotype (1):
- cwh43 (glycosylceramide biosynthesis protein): cwh43-G753R (amino_acid_mutation, Not assayed or wild type, Other) PMID:30072439

Phenotype: increased cellular deferrichrome level
A cell phenotype observed in the vegetative growth phase of the life cycle in which the amount of deferrichrome measured in a cell is higher than normal.
Identifier: FYPO:0006956
Synonyms: increased cellular deferrichrome level during vegetative growth; increased cellular deferriferrichrome level
Parent terms: is a increased level of substance in cell during vegetative growth
